Kinase: PTK6 (protein tyrosine kinase 6)
Species: Homo sapiens
Database: KEA3, STRING.bind library
Content: physical partners from STRING

Interacting proteins (74):
- A1BG-AS1 (A1BG antisense RNA 1)
- AKT1 (AKT serine/threonine kinase 1)
- ARAP1 (ArfGAP with RhoGAP domain, ankyrin repeat and PH domain 1)
- ARHGAP35 (Rho GTPase activating protein 35)
- BCAR1 (BCAR1 scaffold protein, Cas family member)
- BIRC6 (baculoviral IAP repeat containing 6)
- BTC (betacellulin)
- CASK (calcium/calmodulin dependent serine protein kinase)
- CBL (Cbl proto-oncogene)
- CBLB (Cbl proto-oncogene B)
- CBLC (Cbl proto-oncogene C)
- CCND1 (cyclin D1)
- CCNE1 (cyclin E1)
- CD4 (CD4 molecule)
- CDK2 (cyclin dependent kinase 2)
- CDK4 (cyclin dependent kinase 4)
- CDKN1B (cyclin dependent kinase inhibitor 1B)
- CRK (CRK proto-oncogene, adaptor protein)
- CRKL (CRK like proto-oncogene, adaptor protein)
- DLG5 (discs large MAGUK scaffold protein 5)
- DOK1 (docking protein 1)
- EGF (epidermal growth factor)
- EGFR (epidermal growth factor receptor)
- ERBB2 (erb-b2 receptor tyrosine kinase 2)
- EREG (epiregulin)
- FN1 (fibronectin 1)
- GPNMB (glycoprotein nmb)
- GRAP (GRB2 related adaptor protein)
- GRAP2 (GRB2 related adaptor protein 2)
- GRAPL (GRB2 related adaptor protein like)
- GRB2 (growth factor receptor bound protein 2)
- GRID2IP (Grid2 interacting protein)
- HBEGF (heparin binding EGF like growth factor)
- HSP90AA1 (heat shock protein 90 alpha family class A member 1)
- HSP90AB1 (heat shock protein 90 alpha family class B member 1)
- IGDCC3 (immunoglobulin superfamily DCC subclass member 3)
- INPPL1 (inositol polyphosphate phosphatase like 1)
- KHDRBS1 (KH RNA binding domain containing, signal transduction associated 1)
- LNX1 (ligand of numb-protein X 1)
- LRIT1 (leucine rich repeat, Ig-like and transmembrane domains 1)
- LRIT3 (leucine rich repeat, Ig-like and transmembrane domains 3)
- LRRK2 (leucine rich repeat kinase 2)
- MAGI3 (membrane associated guanylate kinase, WW and PDZ domain containing 3)
- MAP2K1 (mitogen-activated protein kinase kinase 1)
- MAP2K2 (mitogen-activated protein kinase kinase 2)
- MAP2K5 (mitogen-activated protein kinase kinase 5)
- NRG1 (neuregulin 1)
- NRG2 (neuregulin 2)
- NRG3 (neuregulin 3)
- NRG4 (neuregulin 4)
- PATJ (PATJ crumbs cell polarity complex component)
- PDZD2 (PDZ domain containing 2)
- PLCG1 (phospholipase C gamma 1)
- PLCG2 (phospholipase C gamma 2)
- PTEN (phosphatase and tensin homolog)
- PTPN1 (protein tyrosine phosphatase non-receptor type 1)
- PTPN2 (protein tyrosine phosphatase non-receptor type 2)
- PTPRQ (protein tyrosine phosphatase receptor type Q)
- PXN (paxillin)
- SGK3 (serum/glucocorticoid regulated kinase family member 3)
- SH2B3 (SH2B adaptor protein 3)
- SHC1 (SHC adaptor protein 1)
- SHC2 (SHC adaptor protein 2)
- SHC3 (SHC adaptor protein 3)
- SHC4 (SHC adaptor protein 4)
- SOCS3 (suppressor of cytokine signaling 3)
- STAP2 (signal transducing adaptor family member 2)
- STAT3 (signal transducer and activator of transcription 3)
- TRAP1 (TNF receptor associated protein 1)
- VAV1 (vav guanine nucleotide exchange factor 1)
- VAV2 (vav guanine nucleotide exchange factor 2)
- VAV3 (vav guanine nucleotide exchange factor 3)
- WAS (WASP actin nucleation promoting factor)
- WASL (WASP like actin nucleation promoting factor)
